Organism: Drosophila melanogaster
Source: Alliance of Genome Resources disease annotations
Evidence codes: IEA electronic annotation

Associated genes (1):
- mfr (misfire): implicated via orthology, IEA based on DYSF (Hsa)

Disease: distal myopathy with anterior tibial onset
A distal myopathy that is characterized by onset at 14-28 years of age starting first in the anterior tibial muscles and involving both upper and lower proximal muscles that has material basis in homozygous mutation in the gene encoding dysferlin (DYSF) on chromosome 2p13.
Identifier: DOID:0111187
Synonyms: distal muscular dystrophy with anterior tibial onset; DMAT
Parent terms: is a autosomal recessive disease; is a distal myopathy
